# Common Genes between ALL and Drugs resistance

Organism: Homo sapiens
Source: Enrichr library Enrichr Users Contributed Lists 2020
Set type: gene lists contributed by users
Resource: https://maayanlab.cloud/Enrichr

Genes (792):
MAP3K10, TAT, HDAC4, BCL6, TRBC2, ZFP36L2, TCFL5, SCLY, NUDC, ASIP, XRCC3, PMAIP1, TRIM24, NR1I3, TRIM33, TSGA10, TCF7L1, FUS, KITLG, HPSE, SCT, CEP72, IL15, MAPT, LETMD1,
CCL3L1, TFR2, CYFIP1, SH3GL1, IFNA4, SIX6, CD7, SLCO1B1, B2M, FOLH1, S100A10, TAC1, MTOR, CD1D, NBN, HLA-DQA1, CXCL12, EP300, B3GAT1, GJA8, KCNH2, TWSG1, DERL1, NRP1, CASP8AP2,
ENO2, LGALS3, CYP2B6, OPN1SW, CASP3, TNF, HLA-DRB4, IGFBP7, LTB, CCL3, NCAM1, TNFSF8, GFI1, CNTNAP1, TOP1, PTPRO, SLIT2, CD38, BMP4, MMP1, HSPA5, LMO1, FOXO3, CIB2, CCNA1,
AMN, ALPG, IGFBP1, KAT2B, MLLT3, ERG, NOS2, SLC19A1, ITGB1, AICDA, SPHK2, KIR2DL1, IRS4, TLX1, CTCF, NR3C1, CALM1, ATN1, GSTT1, SIRT1, PRF1, WT1, AURKA, CD69, EPHX1,
IL7R, CTNNB1, FGFR4, ZMYND11, KIR3DS1, CDKN2B, CST3, MTX1, IGF1R, GSTP1, TCF12, CRKL, CEACAM3, CASR, RASGRP1, SSBP2, CD34, NPM1, GFER, PRKAA1, RIMS2, FCGR2B, SOX4, SLCO1B3, USP33,
GDF10, MERTK, IRF1, STAT5A, CEACAM6, WNT5A, EBP, DPP4, LIPA, KIR2DL4, HLA-DRB1, CDK2, HDAC7, CBFA2T3, RARA, PNP, HSPB1, BCL11B, TYK2, GNB1, APAF1, PRKAR1A, LINC02210-CRHR1, NME1, PSMA5,
CCL25, REN, CSF1R, CRLF2, CYP2E1, IKZF1, CIB1, CCL3L3, NRAS, CD59, FHIT, UNG, ISYNA1, BCL11A, ATF4, PPP1R13B, ACTB, SH2B3, TRABD, MTR, KIR2DS1, IFNA16, TSC1, MSR1, CHEK1,
FKBP4, MEF2C, MECOM, EVPL, CASP2, SLC3A2, TCOF1, SACM1L, CD37, CD27, PIK3CA, MRPL28, PIP4K2A, WLS, ABCC1, JUN, SNAP25, MLLT1, ITGB2, TMSB4X, PTPN6, ASNS, BCL10, MARCKSL1, MOS,
PDE1A, HDAC1, THPO, CCL18, IFNA14, PIK3CD, KIT, IGFBP2, FANCL, RAB40A, CREBBP, XPO1, IGF2BP3, DCC, IRF3, NLRP2, DDIT3, BAALC, HLA-DQB2, FUT4, PNN, SOX11, FAT1, TBL1XR1, TNFSF10,
MTHFD1, TOM1, IL1A, EPHB4, IFNA17, IFNA6, IFNA21, MAP2K7, FOS, TCF3, YY1, SPI1, KDM5A, CD44, DPYD, BMP6, CYP2D7, PSG4, MDM4, CSF2, PRDX2, FANCC, FPGS, SPIDR, EZH2,
SNAP91, PLAT, HMGA2, SPARC, HP, ADAMTSL4, PML, MYB, EPO, SMARCA4, CD48, MDM2, GEM, ESR1, PDE3B, HLX, MMP9, SPAG9, MBD2, HAL, KIR2DS3, CDKN1A, CEBPE, MLH1, NOS1,
CD79A, FCGRT, ERBB2, MTHFR, CR1, HPR, KIR2DL5A, TRB, SGCE, PRDM7, LBR, HPRT1, DUSP7, ASPM, BCL2L11, DHFR, MPG, SPRY1, MS4A1, NEU3, MCL1, TLX3, LXN, CBLB, CCL2,
GLI3, CDX2, BTK, CDKN2A, MME, FCGR2C, PSG1, LCK, CDK4, MSLN, ABCC5, GSTK1, SOAT1, CR1L, CYBB, CD80, GAPDH, SERPINC1, SLC25A1, HDAC2, LEP, PMEL, PGF, MLLT10, KDM3B,
EGF, ARHGAP24, RBPJ, SMARCB1, TLE1, CRYZ, TAL1, MEIS1, MPST, CRHR1, CD5, HLF, SLC12A9, NAT1, KLHL1, PTPN11, CKS2, TUBB, GART, RIN2, HIF1A, SOCS3, ANPEP, ABCC2, SNX2,
HLA-DQA2, GZMH, FBXL2, CDH11, ITGAL, OPRK1, MAP3K12, FGFR1, SERPINE1, TG, IFNA7, NLRP7, NR0B2, NGFR, ETV6, RALGAPB, GYPE, CKS1B, NELL1, PIK3CB, ZNF384, IFNA2, PRPS1, CCAR2, MAP2K1,
MVP, HPSE2, PLK4, PDLIM5, ZBTB16, KRT7, HLA-DRB5, LONP1, CD6, EIF5A, UCN, TLE2, DKK3, GSTM2, GATA1, CSF3R, DHFR2, CD40, NOS3, DDC, WNT2B, PRDM9, IL3RA, TCF7L2, CAMP,
JUND, SMAD7, RFC1, TPMT, SF3B1, NFKB1, TERT, PRRC1, LYN, VCP, TYMS, PSG9, KIR2DL3, ACKR3, EFNB1, AHR, GSTM5, PSMB5, ABCC3, ENG, IFNA1, IL3, DHX32, EBI3, FGF2,
WT1-AS, BIRC5, RAG2, GGH, IL7, MAPK1, ITGAM, STAT3, SPP1, CSF3, INPP5D, ALPI, ZAP70, ITPA, KRT20, WDTC1, CCR7, FAS, GRIK2, BUB1, WNT7A, EPHA1, ATP11A, STMN1, PPP1R13L,
PIM2, CD19, ZFP36L1, HSP90AA1, IL18R1, FIP1L1, FER, ABCC4, VDR, ASPA, JAK2, GZMB, TP73, FN1, FLT3, MSH3, NQO1, RAB40AL, APRT, AKR1B1, CD22, PSG7, CFB, FCGR2A, ERCC1,
NXT1, LRP1, TNFRSF9, S100A6, ADRB2, AUTS2, HDAC5, SETD2, TRIM13, TYRO3, CD40LG, GYPA, STAT5B, IFNA13, PRKAB1, PBX1, CD47, PPARA, WNT10B, ARID1A, COL18A1, XRCC5, CSF1, NUP214, NT5C2,
TOP2A, EPOR, FBXW7, STIL, STEAP1, PIGL, STEAP1B, SLC29A1, HOXA10, ANXA2P2, KIR3DL3, DNMT3A, JAK3, MSH2, PICALM, TBC1D9, NMU, CYP1B1, ANXA6, CD79B, CD72, EWSR1, CFLAR, RASSF1, PSMB6,
S100B, LEF1, ATM, SOCS1, TERF1, KIR2DS4, NEUROD1, ADA, FLT3LG, PRDM2, HERPUD1, HMMR, IRS1, PTEN, SIAH2, MEF2D, ZEB2, RBBP4, ICAM1, KDR, ANXA2, HMOX1, PIM1, SYK, SORL1,
ASRGL1, TGFB1, VEGFA, NKX3-1, SIGLEC6, IL16, PTPRA, KIR3DL1, KIR2DS5, CEACAM5, IGF1, SMYD2, IGF2, CYP1A1, IFNG, PTPRG, DCK, EIF3A, KIR2DL2, AVEN, MDK, AFF2, COLEC10, BLVRB, MTAP,
PRKCB, IL10, BNIP3, RAG1, PLK1, MLXIP, HDAC3, SEMA6A, PAFAH1B1, PSG3, INSR, GPER1, CAT, TCF4, GFI1B, G6PD, CD2, KIR3DL2, A1CF, PSG8, CEACAM21, EFS, YWHAE, ROR1, CXCR4,
MAOA, TIMP2, LMO2, HDAC9, AFF4, ERCC2, TLR4, TRBC1, ANXA5, COX8A, FKBP5, ATR, ZBTB7A, MTG1, AFF3, S100A4, PDGFRB, STAT1, BAX, ELN, MPO, PAX5, CALCA, CD83, SUB1,
FH, BCL2, FLII, IDH1, TIMM8A, RAB40B, ITGA4, PVR, NAT2, SMARCA1, ABCB4, SHMT1, RUNX3, BCR, JMJD1C, FLT1, RAP1GDS1, EIF2AK2, IL1RN, BIRC2, HLA-DQB1, CD86, RTEL1, GIPC2, TP53,
SLCO1B7, GNA15, IFNA5, TLE4, NCOR1, JAK1, BCL2L1, PTP4A3, IL4, THY1, LYL1, HOXD4, PECAM1, CCND1, RPL22, GYPB, BAG4, DNMT1, BTG1, IL24, FOLH1B, CCR9, PTPA, FOXM1, ABCB1,
LMNA, CXADR, ENDOU, CSN2, HLA-DRB3, KIR2DL5B, IFNA10, CBS, CXCL10, IAPP, ARID5B, HPGDS, TACR1, IL11, PROM1, CEACAM7, MXD3, WDHD1, GATA3, CYP2D6, FLI1, KMT2A, IGF2BP2, SLA, ATF3,
DDX51, PRKAA2, HMGB1, CREB1, CD70, CD14, AFF1, CDK6, GLS, CD33, BRINP1, MTTP, CBFB, NOTCH1, MOGS, EIF5AL1, GSTM1, CD52, KNL1, WBP1L, KIR3DP1, CD160, SST, MSC, HSP90AA4P,
IL1B, ALK, ATIC, CTLA4, IL6, IFNA8, CDKN1B, CDKN1C, CEACAM4, KRAS, CD177, ABCG2, CYP3A5, ABL1, CBL, MTRR, PSG6, NUDT15, AURKB, CD55, PKLR, CCND2, RB1, PIK3CG, KLF4,
S100A1, MAGT1, HSPA4, FAP, ALPP, KAT6A, PDGFRA, DAZAP1, SYCE1L, ATF7IP, HFE, NOTCH3, EMCN, CASP8, KAT2A, JUNB, PGP, SCD, KIR2DP1, TNFRSF8, SLC29A2, RANBP17, MBL2, MYLIP, ATG5,
CD28, S100A9, IDH2, PTPRC, LBX1, KIR2DS2, TLE3, VPREB1, IFNB1, HIC1, AKT1, IL2, C3, BLNK, FOSB, RUNX1T1, CEACAM1
